Gene list: myelin sheath
Species: Homo sapiens
Database: Harmonizome dataset COMPARTMENTS Curated Protein Localization Evidence Scores
Description: The cylindrical covering on the axons of some neurons; it consists of concentric layers of myelin, formed in the peripheral nervous system by the plasma membrane of Schwann cells, and in the central nervous system by oligodendrocytes. It is interrupted at intervals along its length by gaps known as nodes of Ranvier. Myelin is an electrical insulator that serves to speed the conduction of nerve impulses. (BRENDA Tissue and Enzyme Source Ontology, BTO_0000900)
Set type: cellular component
Association: protein-cellular component associations by integrating evidence from manual literature curation
Measurement: association by literature curation

Genes (38):
ATP1A3, MBP, NCMAP, SIRT2, PRXL2B, ITPR3, CNTN2, PTEN, CA2, STX4, CA13, PLP1, CDH1, HRH3, CLDN5, MAG, PRKCI, PRKCZ, MPDZ, TSPAN2, GJC2, PALS1, GJC3, BCL2, SCRIB,
ITGB1, PLLP, CD59, SERINC5, LLGL1, ERMN, KCNJ11, DLG1, ANXA2, JAM3, MARVELD2, EXOC4, CNP
